Lithocholate 3-O-glucuronide
Homo sapiens, Harmonizome dataset HMDB Metabolites of Enzymes

Link: http://www.hmdb.ca/metabolites/HMDB02513
Set type: metabolite
Association: protein-metabolite associations by manual literature curation
Measurement: association by literature curation

Genes (18):
- UGT1A9 (UDP glucuronosyltransferase family 1 member A9)
- UGT1A1 (UDP glucuronosyltransferase family 1 member A1)
- GUSB (glucuronidase beta)
- UGT2B11 (UDP glucuronosyltransferase family 2 member B11)
- UGT1A4 (UDP glucuronosyltransferase family 1 member A4)
- UGT2B17 (UDP glucuronosyltransferase family 2 member B17)
- UGT2A1 (UDP glucuronosyltransferase family 2 member A1 complex locus)
- UGT1A8 (UDP glucuronosyltransferase family 1 member A8)
- UGT1A6 (UDP glucuronosyltransferase family 1 member A6)
- UGT1A5 (UDP glucuronosyltransferase family 1 member A5)
- UGT2B15 (UDP glucuronosyltransferase family 2 member B15)
- UGT2B4 (UDP glucuronosyltransferase family 2 member B4)
- UGT1A10 (UDP glucuronosyltransferase family 1 member A10)
- UGT2B7 (UDP glucuronosyltransferase family 2 member B7)
- UGT1A3 (UDP glucuronosyltransferase family 1 member A3)
- UGT2A3 (UDP glucuronosyltransferase family 2 member A3)
- UGT2B28 (UDP glucuronosyltransferase family 2 member B28)
- UGT1A7 (UDP glucuronosyltransferase family 1 member A7)
